# superficial urinary bladder cancer

Organism: Homo sapiens
Source: Harmonizome dataset DISEASES Text-mining Gene-Disease Association Evidence Scores
Set type: disease
Association: gene-disease associations from automated text-mining of biomedical literature
Measurement: association by text-mining

A carcinoma of bladder that originates in the epithelial cells (the internal lining) of the bladder wall and is limited to this area. (Human Disease Ontology, DOID_7371)

Genes (7):
- MSH3 (mutS homolog 3)
- TCHH (trichohyalin)
- TGFBR2 (transforming growth factor beta receptor 2)
- IGFBP3 (insulin like growth factor binding protein 3)
- TNF (tumor necrosis factor)
- CCND1 (cyclin D1)
- BAX (BCL2 associated X, apoptosis regulator)
